Organism: Homo sapiens
Source: Enrichr library lncHUB lncRNA Co-Expression
Set type: genes whose expression correlates most with the named gene across public RNA-seq samples
Resource: https://amp.pharm.mssm.edu/lnchub/

Genes (100):
- HAUS2 (HAUS augmin like complex subunit 2)
- SPANXC (SPANX family member C)
- NUP107 (nucleoporin 107)
- LCMT2 (leucine carboxyl methyltransferase 2)
- PIK3C3 (phosphatidylinositol 3-kinase catalytic subunit type 3)
- GABPB1 (GA binding protein transcription factor subunit beta 1)
- UBE2V1 (ubiquitin conjugating enzyme E2 V1)
- EIF4EBP2 (eukaryotic translation initiation factor 4E binding protein 2)
- LEMD3 (LEM domain containing 3)
- PRTG (protogenin)
- CDAN1 (codanin 1)
- MDM2 (MDM2 proto-oncogene)
- HK1 (hexokinase 1)
- TRAPPC8 (trafficking protein particle complex subunit 8)
- IER3IP1 (immediate early response 3 interacting protein 1)
- PCBD1 (pterin-4 alpha-carbinolamine dehydratase 1)
- SKIL (SKI like proto-oncogene)
- GDPGP1 (GDP-D-glucose phosphorylase 1)
- SAXO6 (stabilizer of axonemal microtubules 6)
- TSPAN15 (tetraspanin 15)
- ZNF24 (zinc finger protein 24)
- TMBIM4 (transmembrane BAX inhibitor motif containing 4)
- PIGBOS1 (PIGB opposite strand 1)
- DHFR2 (dihydrofolate reductase 2)
- SAR1A (secretion associated Ras related GTPase 1A)
- GALK2 (galactokinase 2)
- SPTSSA (serine palmitoyltransferase small subunit A)
- SELENOS (selenoprotein S)
- OR5AC2 (olfactory receptor family 5 subfamily AC member 2)
- DTWD1 (DTW motif tRNA-uridine aminocarboxypropyltransferase 1)
- SYAP1 (synapse associated protein 1)
- PSMA6 (proteasome 20S subunit alpha 6)
- FAM177A1 (family with sequence similarity 177 member A1)
- CIB1 (calcium and integrin binding 1)
- SPANXD (SPANX family member D)
- PEDS1-UBE2V1 (PEDS1-UBE2V1 readthrough)
- IGF1R (insulin like growth factor 1 receptor)
- AP3M1 (adaptor related protein complex 3 subunit mu 1)
- VPS26A (VPS26 retromer complex component A)
- KLHDC10 (kelch domain containing 10)
- SYNPO2L (synaptopodin 2 like)
- ZSCAN29 (zinc finger and SCAN domain containing 29)
- TBK1 (TANK binding kinase 1)
- SPANXA1 (sperm protein associated with the nucleus, X-linked, family member A1)
- ZMIZ1 (zinc finger MIZ-type containing 1)
- PREX1 (phosphatidylinositol-3,4,5-trisphosphate dependent Rac exchange factor 1)
- COPS2 (COP9 signalosome subunit 2)
- LURAP1L (leucine rich adaptor protein 1 like)
- SERINC3 (serine incorporator 3)
- AP4E1 (adaptor related protein complex 4 subunit epsilon 1)
- EAPP (E2F associated phosphoprotein)
- TUBGCP4 (tubulin gamma complex component 4)
- CCNJ (cyclin J)
- ZNF396 (zinc finger protein 396)
- FAM227B (family with sequence similarity 227 member B)
- ZNF397 (zinc finger protein 397)
- ECD (ecdysoneless cell cycle regulator)
- RSL24D1 (ribosomal L24 domain containing 1)
- PARD6B (par-6 family cell polarity regulator beta)
- SRP54 (signal recognition particle 54)
- SLC29A3 (solute carrier family 29 member 3)
- DNAJC12 (DnaJ heat shock protein family (Hsp40) member C12)
- YEATS4 (YEATS domain containing 4)
- BLOC1S6 (biogenesis of lysosomal organelles complex 1 subunit 6)
- PFDN4 (prefoldin subunit 4)
- LEO1 (LEO1 component of Paf1/RNA polymerase II complex)
- ZNF665 (zinc finger protein 665)
- ARPIN-AP3S2 (ARPIN-AP3S2 readthrough)
- HECTD1 (HECT domain E3 ubiquitin protein ligase 1)
- PIGB (phosphatidylinositol glycan anchor biosynthesis class B)
- DNAAF4 (dynein axonemal assembly factor 4)
- ADO (2-aminoethanethiol dioxygenase)
- ZNF766 (zinc finger protein 766)
- TYSND1 (trypsin like peroxisomal matrix peptidase 1)
- PPA1 (inorganic pyrophosphatase 1)
- AFG2B (AAA ATPase AFG2B)
- DUT (deoxyuridine triphosphatase)
- EDRF1 (erythroid differentiation regulatory factor 1)
- SIRT1 (sirtuin 1)
- FAM241B (family with sequence similarity 241 member B)
- AP3S2 (adaptor related protein complex 3 subunit sigma 2)
- NUBPL (NUBP iron-sulfur cluster assembly factor, mitochondrial)
- SUPV3L1 (Suv3 like RNA helicase)
- PIERCE2 (piercer of microtubule wall 2)
- SPPL2A (signal peptide peptidase like 2A)
- LRRC57 (leucine rich repeat containing 57)
- ICE2 (interactor of little elongation complex ELL subunit 2)
- ARPP19 (cAMP regulated phosphoprotein 19)
- SPANXA2 (SPANX family member A2)
- USP8 (ubiquitin specific peptidase 8)
- STRN3 (striatin 3)
- UROS (uroporphyrinogen III synthase)
- PRORP (protein only RNase P catalytic subunit)
- ALDH18A1 (aldehyde dehydrogenase 18 family member A1)
- BCCIP (BRCA2 and CDKN1A interacting protein)
- CAND1 (cullin associated and neddylation dissociated 1)
- RNF114 (ring finger protein 114)
- USP50 (ubiquitin specific peptidase 50)
- DHX32 (DEAH-box helicase 32 (putative))
- ZNF525 (zinc finger protein 525)

Set: LINC01441
